Organism: Homo sapiens
Source: Harmonizome dataset GO Cellular Component Annotations 2025
Set type: cellular component
Association: gene-cellular component associations from curated gene annotations
Measurement: association by literature curation

Genes (2):
PROM1 PROM2

Gene list: prominosome
An extracellular membrane-bounded vesicle that contains prominin proteins (in mouse Prom1/CD33 or Prom2) and are found in body fluids including ventricular fluid, saliva, urine and seminal fluid. In the ventricular fluid of the developing mouse brain two major classes of these particles have been observed (P2 particles of 500-1000 nm and P4 particles of 50-80 nm) which likely originate from microvilli, primary cilia and/or the midbody of neuroepithelial cells. The physiological role is not known. (Gene Ontology, GO_0071914)
Link: http://amigo.geneontology.org/amigo/term/GO:0071914
